Disease: Entamoebiasis
Species: Rattus norvegicus
Database: Rat Genome Database disease ontology annotations
Description: Infection with amoebae of the genus ENTAMOEBA. Infection with E. histolytica causes DYSENTERY, AMEBIC and LIVER ABSCESS, AMEBIC.
Identifier: DOID:9008865
Synonyms: amoebiasis due to Entamoeba histolytica; entamoebiases
Parent terms: is a amebiasis
Evidence codes: ISO sequence orthology

Genes annotated directly (8):
- Il10 (interleukin 10): ISO from CTD PMID:16374615
- Nfkb1 (nuclear factor kappa B subunit 1): severity, ISO PMID:20086086
- Il1b (interleukin 1 beta): ISO from CTD PMID:16374615
- Ifng (interferon gamma): ISO from CTD PMID:16374615; ISO PMID:29255076
- Il5 (interleukin 5): ISO from CTD PMID:16374615
- Tlr4 (toll-like receptor 4): ISO PMID:15910421
- Il2 (interleukin 2): ISO from CTD PMID:16374615
- Il6 (interleukin 6): ISO from CTD PMID:16374615
